basolateral plasma membrane
Homo sapiens, Harmonizome dataset COMPARTMENTS Text-mining Protein Localization Evidence Scores

The region of the plasma membrane that includes the basal end and sides of the cell. Often used in reference to animal polarized epithelial membranes, where the basal membrane is the part attached to the extracellular matrix, or in plant cells, where the basal membrane is defined with respect to the zygotic axis. (Gene Ontology, GO_0016323)

Set type: cellular component
Association: protein-cellular component associations from automated text-mining of biomedical literature
Measurement: association by text-mining

Genes (207):
DNAH8, AQP2, AQP1, AQP3, ALPG, ALPL, ALPP, AQP4, AP1M1, PIGR, AQP7, SLC22A6, STX4, STXBP3, SLC22A8, RHBG, SLCO4A1, SLC13A3, SLCO1C1, AQP8, CA12, AQP5, RAB17, SLC10A1, AVP,
ATP11A, BEST1, TJP1, CD300LG, SLC4A10, AP1M2, ATP2B1, PROM2, BEST2, RHCG, GNL1, PTH, STX3, KIF16B, CD79A, ABCB4, EGFR, SPINT1, ADGRA2, ADGRA3, ANK1, STX2, SNAP29, CLEC2B, CDH10,
SLC4A4, TF, INS, HGFAC, CAV1, TFRC, VAMP8, ATP2B2, CLCNKB, CDH1, CA2, RAB8A, PRSS8, LRP2, TRPV6, CD44, NKD2, CALM2, CALM3, CALM1, DIO1, GAST, RHCE, GNL2, RGS17,
ST14, AQP6, ABCC2, ABCC3, SLC4A1, SLC26A1, ANPEP, ABCC1, INSRR, DCT, CLCNKA, NT5E, AQP9, CCK, CPLX3, LDLR, KCNMA1, SIGLEC10, CAV2, AVPR2, CA7, SETD7, FN1, CCDC34, ATP2B4,
ABCC6, MIP, MGAM, ABCC10, MST1R, CD320, SLC8A1, SLC2A2, SLC2A1, SLC4A5, EXOC5, FTL, FTH1, OCLN, RHD, SLC6A7, SGSM3, NKD1, AREG, PTHLH, AQP10, SLC27A5, MSN, SLC51B, ALB,
RGS20, ATP1A3, SNAP23, COL7A1, ANK3, ATP12A, VCL, SNTG1, RAB11A, P2RX4, SLC14A2, ATP6V0A1, CASK, FXYD2, KLHL21, SLCO1A2, PVR, DLG1, CAV3, PKD2, CDH17, GGT1, KLK1, PALM, PARD6A,
ADAM17, STRA6, MUC13, RARA, GSTM1, TRPV5, CA3, ACP3, SLC4A11, SLC38A1, FLOT2, GP2, CFTR, LIN7C, ATP1B1, ATP4A, DST, CDCP1, DPP4, TUBA4A, TG, SLC10A2, SLC51A, STX11, NSF,
M6PR, CALCA, SI, CADM3, OSTM1, KCNA5, COX5A, PKD1, LGALS7B, SLC4A2, ENPP3, CDKN2A, ABCC4, EZR, COTL1, MAP4K2, P2RX2, SDF4, TBC1D4, CLDN6, SPA17, RDX, MELTF, FXYD3, SCRIB,
KCNG1, DAG1, ABCB1, PKD1P6, CA4, RAB7A, NACA3P
